Organism: Candida dubliniensis CD36
Source: Gene Ontology annotations
Aspect: molecular function
Evidence codes: IEA electronic annotation

Genes annotated directly (2):
- CD36_34770 (uncharacterized protein): enables, IEA
- CD36_87640 (uncharacterized protein): enables, IEA

GO term: microtubule plus-end binding
Binding to the plus end of a microtubule.
Identifier: GO:0051010
Parent terms: is a microtubule binding
